negative regulation of hepatocyte growth factor production
Sus scrofa, Gene Ontology annotations

Any process that stops, prevents, or reduces the frequency, rate, or extent of hepatocyte growth factor production.

Identifier: GO:0032686
Synonyms: down regulation of hepatocyte growth factor production; down-regulation of hepatocyte growth factor production; downregulation of hepatocyte growth factor production; negative regulation of HGF production; negative regulation of scatter factor production
Parent terms: is a negative regulation of cytokine production; is a regulation of hepatocyte growth factor production; is a negative regulation of protein metabolic process
Regulates: negatively regulates hepatocyte growth factor production
Aspect: biological process
Evidence codes: IEA electronic annotation; ISS sequence or structural similarity

Genes annotated directly (1):
- INHBB (inhibin subunit beta B): involved in, IEA; ISS
